lytic vacuole membrane
Homo sapiens, Gene Ontology annotations

The lipid bilayer surrounding a lytic vacuole and separating its contents from the cytoplasm of the cell.

Identifier: GO:0098852
Parent terms: is a vacuolar membrane; part of lytic vacuole
Child terms with annotated genes: lysosomal membrane (479)
Aspect: cellular component
Further genes annotated only to more specific terms: 478
Evidence codes: IEA electronic annotation

Genes annotated directly (1):
- SLC66A1LP (solute carrier family 66 member 1 like, pseudogene): located in, IEA
